TG(18:3(6Z,9Z,12Z)/22:2(13Z,16Z)/20:4(8Z,11Z,14Z,17Z))
Homo sapiens, Harmonizome dataset HMDB Metabolites of Enzymes

Link: http://www.hmdb.ca/metabolites/HMDB53134
Set type: metabolite
Association: protein-metabolite associations by manual literature curation
Measurement: association by literature curation

Genes (34):
- APOA1 (apolipoprotein A1)
- APOA4 (apolipoprotein A4)
- APOA5 (apolipoprotein A5)
- APOB (apolipoprotein B)
- APOC3 (apolipoprotein C3)
- APOE (apolipoprotein E)
- CD36 (CD36 molecule (CD36 blood group))
- CEL (carboxyl ester lipase)
- CES1 (carboxylesterase 1)
- CETP (cholesteryl ester transfer protein)
- CPT1A (carnitine palmitoyltransferase 1A)
- CPT1B (carnitine palmitoyltransferase 1B)
- CPT2 (carnitine palmitoyltransferase 2)
- DGAT1 (diacylglycerol O-acyltransferase 1)
- DGAT2 (diacylglycerol O-acyltransferase 2)
- LIPA (lipase A, lysosomal acid type)
- LIPC (lipase C, hepatic type)
- LIPE (lipase E, hormone sensitive type)
- LIPF (lipase F, gastric type)
- LIPG (lipase G, endothelial type)
- LPL (lipoprotein lipase)
- MGLL (monoglyceride lipase)
- MOGAT1 (monoacylglycerol O-acyltransferase 1)
- MOGAT2 (monoacylglycerol O-acyltransferase 2)
- MOGAT3 (monoacylglycerol O-acyltransferase 3)
- MTTP (microsomal triglyceride transfer protein)
- P4HB (prolyl 4-hydroxylase subunit beta)
- PLB1 (phospholipase B1)
- PNLIP (pancreatic lipase)
- PNLIPRP1 (pancreatic lipase related protein 1)
- PNLIPRP2 (pancreatic lipase related protein 2 (gene/pseudogene))
- PNPLA3 (patatin like domain 3, 1-acylglycerol-3-phosphate O-acyltransferase)
- PNPLA4 (patatin like domain 4, phospholipase and triacylglycerol lipase)
- SLC27A1 (solute carrier family 27 member 1)
